Organism: Homo sapiens
Source: Enrichr library DisGeNET
Set type: genes associated with a disease
Resource: https://www.disgenet.org

Genes (63):
ABCA4, ABCC6, AIPL1, ANXA1, ARMS2, ATXN7, BEST1, CCR3, CDCA5, CDHR1, CDK5R1, CEP290, CFB, CFH, CLN3, CLN5, COL18A1, CRB1, CRX, CSF2, DRAM2, FCN2, GCHFR, GUCY2D, HT,
HTRA1, IL12A, IMMT, INS, IQCB1, LAMB2, LAMC2, LRRK2, MFSD8, MIR132, MIR145, MLRL, MNAT1, MT-ND1, MT-ND4, MYO7A, MYOC, NXNL1, OAT, OPA1, PCDH15, PLAA, PMM2, PROM1, RBP3,
RBP4, RPE65, RS1, SIX6, TFPI, TIMM8A, TIMP3, TULP1, TYR, UPK3B, USH1E, VEGFA, VHL

Set: Unspecified visual loss
